Organism: Homo sapiens
Source: miEAA, miRBase Seed family mature

microRNAs (1):
- hsa-miR-6824-5p

microRNA set: UAGGGGA
